Organism: Homo sapiens
Source: ChEA3 tissue library, cervix
Content: genes co-expressed with the factor in samples of this tissue

Co-expressed genes (300):
HS6ST2, MEIS3P1, TMEM74, CHST8, LRRC24, ODC1, HMX2, ELOVL2, SULT4A1, FAM168B, SNRPN, STK32B, PROC, FBN2, EN1, KCTD17, RIBC2, NAT14, IL12A, KCNH1, HMX3, CCDC185, MEIS3P2, ADRA2A, MAP7D2,
PCDHAC2, COL15A1, PPIC, EDIL3, ICMT, ZNF512B, FAM171A1, NIPA2, CMTM8, ATP9A, PALD1, PRXL2B, FJX1, NRSN2, CRLF1, FGF2, AC124312.1, ACTG1, CTBP2P6, PNMA2, SNURF, USP22, FAM43B, KRT18P41, SRPRB,
HES6, TNFRSF19, HSPA8P4, HSPA5, CYP51A1, ZNF30, KIF7, INA, FLNA, MFN2, NKX2-5, PRMT6, HMGN2, ARMCX2, TXLNA, LHX9, SLC7A1, LDOC1, TSPAN3, CDX2, SLC35D3, HTR2C, MCM6, RP11-599B13.6, CAMSAP1,
PITHD1, TMEM59L, SPINK6, HNRNPAB, STOML2, FAM133A, ARPC4, TCP1, SCCPDH, VCP, NUCLEOLIN, DCAF12, NPAS4, PRAF2, PSMA7, HSPD1, ABCA3, TNFRSF11B, NMU, VAX2, PXDN, WDR5, GGT7, GRM8, DOLPP1,
TUB, NKX3-2, KIR3DP1, FRAS1, GGT2P, SLC9A6, TYRP1, KRT18P56, DLX5, ADRA1B, UBE2SP1, DBNDD2, HS6ST3, SLC22A3, SLC10A4, SAE1, CHST10, CNTNAP1, PTPA, WDR82, ACTB, ADAMTS8, DDOST, NGF, RANGAP1,
TMEFF2, TOR1A, CANX, GTF3C5, FERMT2, CRMP1, TBX15, IMP4, EIF5A, YRDC, HNRNPA2B1, GPR107, ATIC, RP11-2C24.9, STAC2, NELL2, GID8, CCND3, CYP4F27P, ATXN10, ZC4H2, MUL1, TMEM97, HNRNPM, EIF3C,
SCRN1, TBKBP1, MEGF9, RP11-686D22.3, HBQ1, SRXN1, SLCO1B1, NMB, OTUD4, AZIN2, POLR3H, FAF2, DUT, ACAT2, MTMR2, RP11-549A6.1, RP11-686D22.10, HMOX1, TGFBI, RPL23AP45, C2orf72, DERL1, CCN2, DHCR7, FSTL1,
C5orf46, GALNT1, REXO4, RNF145, MRFAP1, H4C12, YWHAH, TADA3, PATZ1, PPAT, PNMT, C6, GU182360.3, LKAAEAR1, PALM2AKAP2, ZMPSTE24, RP11-341D18.5, MAP1LC3A, TDRP, RP1-290F12.3, EIF3J, CRK, CD59, HIRA, UQCRFS1P1,
CBFB, PYURF, GGT4P, GSTM3P1, RP11-262H14.5, STAC, LYPD6B, RPL23AP84, CNOT9, NCDN, HSPB8, CERK, FNDC10, ARMCX6, GOLPH3, ABCC1, NEFH, TENM2, STARD7, RAB14, COL5A1, ACLY, NUP50, YTHDF2, NDUFAF4P2,
TSLIG3B, RPL12P30, CBX1, XRCC5, NXPH2, SH3BP4, SHISA3, RPS10P27, ZNF503, PVR, RTN3, CRYBB1, DSCC1, SRSF9, ZAR1, TJP1, ACKR3, DTYMK, HNRNPH3, TMED7, AGPS, PAFAH1B1, AVEN, PNMA6A, TRIM16L,
FAM169A, GJA3, CCN1, BTBD1, MYH9, CASK, CCDC106, GU182355.5, RP11-261B23.1, HSD17B12, ABCE1, SEC61A1, ZDHHC21, CT47A1, AC004159.1, UNC5D, ALDH1B1, PAQR9, NPPC, CDCA4P1, TM9SF1, HNRNPK, CUEDC1, FAM13C, CT45A7,
GPC1, PDZD4, CTD-2014N11.3, MRPL49, AC017083.2, ZNF428, RPSAP2, MFAP2, BTBD6, HMGN1, LRRC3B, SYNCRIP, GTF3C4, ARMC6, CCNJ, COL4A4, PPIA, PSMD5, RTL3, NKAIN3, GSTP1, GAPDHP28, UBE2G1, RRN3, SLC25A17

Transcription factor: BHLHA15 (basic helix-loop-helix family member a15)
